Organism: Homo sapiens
Source: Enrichr library TRANSFAC and JASPAR PWMs
Set type: genes with a predicted binding motif of a transcription factor near the promoter
Resource: http://jaspar.genereg.net/html/DOWNLOAD/

Genes (2747):
CUTA, DGUOK, ZNFX1, TBC1D3H, SH2B3, CA12, ANGPT4, SMC5, TBC1D3G, LAIR2, COL5A1, IL11RA, INTS2, POMZP3, COA3, NRL, TBX10, NUBPL, WFDC3, WNT1, NUMB, PLEKHG4, SST, A1BG, ADHFE1,
SLC35A4, GDAP2, EPHA2, MAPRE3, DISC1, LIPE, TMEM175, NAF1, CD33, SUGP1, RAP2A, POPDC1, PFKM, UBQLN3, ZSCAN31, TRIM41, CYP4F11, MAMDC4, MBD1, TBC1D5, KRTAP5-10, MYNN, ZBTB20, TPSD1, ABCG5,
ZSWIM1, GABARAP, FKBP1A, USO1, BTBD18, TMEM132B, TNXB, STMN1, RRP1, KCNJ4, CXorf49B, BPY2C, MSRA, NHP2, ESYT2, NRDC, OCEL1, MLH1, HUS1, PRKACA, ALDH3A1, CD248, OAS2, RAB40B, HDAC8,
SPSB1, YY1AP1, KCNJ12, DDX53, BPIFA3, IL31, RMI2, ZMAT1, MAN1C1, PRR27, KRTAP9-3, DNASE2, LAS1L, SLC12A2, ADAP1, PXMP4, ZBTB11, GPC1, INO80E, RFPL3, LAMP2, FZR1, RNF183, SERINC2, TTC4,
LSP1, RBBP5, EXOC8, ZNF396, TESMIN, NLRP1, DNAJB6, RHOT1, FAM120B, PISD, FBXO25, RBP1, AMD1, GNAI2, MYCBP2, GPRC5B, SIGLEC12, CDC5L, CMTM3, PRKAR2B, HTR3D, ACD, GLOD4, PROCR, SLC1A5,
AGPAT4, ZNF200, DCLK2, LMTK2, NT5DC2, CDC25B, SCARF2, USP30, FAM107A, IL24, TRPV2, KRTAP4-5, SPDL1, LYST, ATP11AUN, CALML4, PMFBP1, PDPK1, ZFAND2B, CKS2, PCDH7, MMP8, SCN2B, WDR49, ITGB2,
TGM3, SEC23B, ARMS2, KLF4, CENPE, MYL12A, IRF2BP2, GSG1, NAA80, IL1RN, ZER1, CLPX, IGLL1, ERLIN1, DDN, CFL2, TRO, ADGRF3, GSTK1, MYL12B, TENT4A, LENG8, PPP4R2, GRAMD1A, TCF25,
SEH1L, SPATA31A6, CST7, SPMIP3, PNISR, CIP2A, HS3ST2, ATAD3A, CD1B, TP53BP1, NGDN, NUDT18, ARMCX5-GPRASP2, HSP90AB1, CD79A, NEDD1, RBMY1J, GALNT8, CEACAM21, TP53INP2, LIMS1, GARIN5B, KRTAP9-4, ZNF331, ZNF124,
KRTAP9-2, CA14, KCNIP2, ABLIM3, KCNF1, FGD5, ZNF653, ASB12, IFT80, GLUL, RALGAPA1, EML4, STAT1, KLHL6, CEBPZ, PASK, WFDC6, VPS9D1, KRTAP5-11, IQCF2, OCIAD1, ABCF2, LOC154872, THEMIS, NEK9,
DENND5A, SPEM2, BRK1, RPAP1, BZW2, P2RY12, CARD14, NFATC2IP, RPL24, ZNF681, C18orf32, THRB, CCDC172, TSEN34, KLK9, ALYREF, AGAP9, NUDT21, GRB10, RBFA, RHOJ, TSPYL4, SLC22A9, ARTN, CAPN15,
TMEM177, ZNF670, COMMD9, SPATA20, RPS15, TCN1, DDX51, SMTNL2, FAM78A, HEPH, GOLPH3, CD68, HAUS5, C5orf24, BRINP2, NUDCD1, FAM53A, CNTNAP4, CIPC, ST6GALNAC6, SEPTIN12, ASIC2, AFF3, IPO11, TMEM234,
SUV39H2, GALP, ATP13A4, RCE1, CARD17P, ZNF555, DXO, CNGA4, WDPCP, AGBL1, ATP1B3, MAP1LC3A, ABI3BP, KBTBD4, ZNF594, ZNF12, TBC1D3F, DUSP10, MSANTD2, LYLDT1, LRRC52, FANCD2, YPEL5, CEP95, LBR,
TRIM66, HNRNPA3, EIF4A3, S1PR2, RPL41, MB, LHX2, LIPA, LYPD5, COL18A1, HPN, RFPL2, THUMPD3, GUK1, ZNF750, ZNF326, GPR108, DCT, RNASE9, AQP3, DSN1, ATOX1, KRTAP10-8, FAM24B, ANK3,
PEPD, HVCN1, TMED7, HEATR1, WHRN, FAM25A, OPA3, ZDHHC7, CRYBB2, NRXN3, PRKCZ, CTSO, PGBD5, RGS12, IFT27, EDARADD, DDX42, CD1E, UBE2D2, RGS6, NUDT11, B3GNT5, GPR6, CPD, NTMT2,
CYP1A2, MARCO, NXF5, TEDC2, KPTN, UBE2O, HDAC4, SLC35D2, MAD2L1, YWHAG, CLDN14, CYP7A1, RHBDF1, DDX5, ELL, ZNF34, CFAP90, KCNT1, CDC26, ITPRIPL1, NKAPL, H2AC8, ALG2, HSPA12A, LINC01600,
SORBS3, IFNGR2, PPARGC1A, PDZD8, GK, F8A1, FN1, APOC2, ZNF83, LOC728460, CD163, GYG2, PGGHG, CMIP, SYPL1, WDR74, IRF2BP1, AQP7, STC1, CCDC57, RAMAC, PGAP2, DUSP1, PLEKHN1, RBKS,
COL17A1, CPS1, BLOC1S5, IFITM2, AHCYL1, SMDT1, CHCHD2, DDX3Y, PCSK1, TMEM41A, ZKSCAN1, GAN, KRTAP5-2, OPN4, TRAF2, CMC2, ZNF490, SRL, CKMT1A, CTDNEP1, ZNF493, PDCL, CHAF1A, OTUD7A, SIK1,
SFPQ, KMT5C, SEMA4C, LRBA, COL20A1, WDR18, ELFN2, AFF2, ROS1, C10orf53, TBC1D3, OSBP2, TLCD3A, SNRPA, HOXC8, BPY2B, ZCCHC14, PFAS, PROS1, LHFPL7, RAI1, RIPPLY2, SKIC8, SLC23A3, DUSP15,
WNT5B, EDRF1, DNAJC1, UBE2F, RNF138, HTR1D, POP5, CSF2RB, PES1, GJB3, TTYH2, ABHD17B, ZNF182, TMEM161B, SDHAF3, PLA2G2A, DAB1, POGLUT1, ZNF28, ANKRD53, BMERB1, MAMSTR, RGPD3, NAA60, SFTPA1,
SLN, CLCN3, ARIH1, SNAP25, SSUH2, UBN1, GLIS3, CTDP1, DDC, USP37, CCDC74A, BIRC2, AKT1S1, ZFP90, GRK3, TMEM52, SLC12A5, MACROD2, SLC38A6, RPRD1B, FBXO39, ARK2C, PRAF2, ATP5MGL, ACAT2,
TFDP1, ARHGAP19, ERVFRD-1, OTUB2, MOV10L1, IFT22, BHMT, CERS5, PKD1L1-AS1, RTBDN, SEPTIN2, MYRF, TRMT10A, SLC26A8, EIF1AX, C22orf15, ACKR1, CEACAM1, BATF, FAM13A, PDE6B, PMVK, KANK3, RAB6B, GDPGP1,
SAA2-SAA4, ZFYVE1, ANXA13, IL2RB, GLT8D1, PPP1R12A, TSPAN18, KRTAP5-3, SLC39A11, LCE3C, SH2B1, ADCY5, PAX9, IGFL1, EFTUD2, TRIM33, GLMP, PHACTR2, SENP8, TIPRL, ZBTB46, MBOAT4, PGRMC2, ROR2, TMX3,
NCR1, MPDU1, ZC3H4, FRAT2, TRPV6, SAP25, NADK2, AMELY, MAP1S, SUPT5H, RARA, SRP68, SOFU1, ARMC10, ORAI2, SPDYE5, LSMEM1, KIF1B, BLVRB, NAT8B, CLCN6, NDUFA2, VPS37A, NDRG3, NLRP8,
ZSCAN2, IL1R1, LDHAL6A, ZNF789, HLA-DMB, SOX30, ZNF446, RBM25, PRSS55, ACTR3C, ATP2A2, TRIM28, HDX, ZNF18, SLC31A1, SEMA4A, POLR2I, STOM, SNAPC5, MIEF2, CERS6, TNFRSF14, YME1L1, BARD1, SNX18,
ZNF649, IRAG1, TP63, PALM2AKAP2, KIR3DL2, SMIM21, UQCR11, ULBP1, EED, PRPSAP2, PTPN20, COPS7B, L1CAM, APTX, ZNHIT2, ZBTB32, ZFYVE27, TPD52, HAGH, FTCD, CYP11B1, CCRL2, CDCP2, DLGAP2, CENATAC,
TCP11, PPP4C, LARP1B, CLDN18, BRF1, C1orf174, CDC42EP4, CNR1, RBMY1B, GIPC3, ZNF839, CARS1, LPO, CHN2, RIN2, CHRD, FAT2, FGF13, TBC1D22B, PITHD1, CR1, INTS5, CEMP1, RGPD2, C6orf52,
LMBRD1, ABCG1, PHLDA3, PCNA, ANKRD52, ANKS4B, S100A7P3, KCNQ2, AFG1L, ZNF865, FZD3, RIMS1, AMBP, MXRA7, RRAGD, GJB1, DAD1, TTYH1, FABP4, AMOTL1, SULT4A1, ELAVL2, PLAGL1, PNMA5, RPS6KA1,
EDN1, NDUFV1, ZFP62, PTPRCAP, NEDD4L, RABGGTA, STRADA, CALHM4, MAPK11, SERTAD3, HTR3E, RPS13, BICD1, ATP6V0D1, PROM1, ZNF426, RAB42, SPANXB1, FAM89B, PTH2, CARD16, ISL2, NAPSA, NUTM2G, PEG3,
KCNJ13, PIWIL4, IGF2, CASP1, IL22, TEX44, CDC25C, CTF1, GSN, RITA1, ARIH2, PLAT, ARHGAP6, PARP9, PMS2, ATXN3, CLEC3B, MCHR1, SPRY1, ZNF648, ISG20L2, DEFB103A, S100A2, PDCD2, SPRTN,
TRAF3IP3, TMEM39A, MCM10, CREM, DUSP16, THPO, ZFP30, TADA3, IMMT, FBXO45, GOLGA4, DFFA, FOSB, BCAR1, KIF21A, PRDM1, COMMD3-BMI1, SUN1, MYL1, CAPN3, CIZ1, SEC24A, TXNRD3, POLR3K, MAFB,
AK2, RTP1, TIE1, SCGB2B2, TEF, AIG1, ETFBKMT, HSPA1L, SLC10A6, BARHL1, ADAM22, CTTN, ZCWPW1, TMEM71, CSNK1D, DCTN4, ZNF576, RXRB, PTH, POLA1, PURB, ABR, FBXL13, CABS1, CSTF1,
ZFX, ANKRD11, CD44, HNMT, CABLES1, HPSE2, TGM4, ATN1, SMG9, CNOT6L, SOX6, TCEA1, CHPF, RPL8, ELAVL1, KIR2DS3, RABIF, FGL1, STAU2, ZNF683, HS3ST3A1, FLT1, SNX33, CALM2, DNASE2B,
SLC12A4, ASH2L, SAMD4B, NF2, CTNNBL1, ERO1B, SNX27, SETX, PRR11, AKR1C2, PRAMEF13, MYH13, FBRS, ANKRD24, PRKD2, TBC1D32, RAP1GAP2, ZNF713, CDV3, C15orf40, USP3, GTPBP1, LCLAT1, KLC4, CLASRP,
RGS14, CLEC1A, TNIP2, DROSHA, CCDC144NL, LIAS, ICA1, FGD3, FRAT1, PABPC1, UBE2Q1, BEST1, PLD1, PLA2G4F, MTRNR2L7, MBOAT7, TRIM34, GLRX2, GALC, AKAP14, JAK2, HRH2, IFIH1, PMEPA1, SLC13A3,
FAM107B, DOCK5, ERAP2, ADA2, XAGE2, CELF1, MC1R, F9, TM7SF2, PKP1, ADGRG4, NGLY1, RPS11, VMO1, PIK3R1, UBL4B, PTGS2, LIPM, GNA12, ANAPC10, IFNW1, IFRD2, H2AC16, AIF1, LELP1,
EIF4E3, MIS18BP1, GLRX3, GNAT1, GTSF1L, RABL2A, HTRA4, LOC100131801, KLHL21, IL3RA, ARSF, ESS2, BTBD16, SWAP70, CD53, NF1, KLHL12, KLHL2, FKBP8, CCDC158, RAB3A, CSNK1G2, NKRF, AASDH, THADA,
PC, TFR2, WDR62, IL18R1, KALRN, ARHGAP9, ART3, MXD3, MPP1, IK, UNC5C, CLDN15, FAM180A, RBM27, IL4I1, FNTA, CFAP36, PSMG2, CENPS, CLEC3A, LIG4, CTC1, ZNF100, DCTN1, ELAVL4,
KIF1A, ASTN1, CYTH2, CLUL1, SLC28A3, RAB6A, CLIC1, HMCES, PPP3CB, RBMY1E, FNDC11, MIEN1, TELO2, FOSL2, MAGEE2, CSN2, UPK3A, TNNT2, PTGIR, MYL10, RTEL1, CBLL2, PARD6A, HADH, TMEM39B,
CAMK2N2, DNAJB8, HGD, EIF3A, MUM1, PWWP2B, DNAJC16, PGS1, OCM, STAP1, ISM1, RABGEF1, MTERF3, RECQL, DUS3L, ZNF516, HOXA1, PLGRKT, C5orf22, DALRD3, HMGB1, CLXN, PTPN4, ZNF181, AMDHD2,
SLFN14, ENSA, SNRNP40, DENND2C, UQCRB, PTPRS, PCK1, SLC25A45, RNF14, CDX1, ZNF829, TMEM91, MIF, ADGRB2, NDUFA5, SH3BGRL, SDHAF4, XCL1, PPIL4, TBC1D28, CNPY1, NSRP1, SZT2, GPN3, RPS27,
BET1L, FADS3, RAB40C, RNF186, UBL3, ATP6V0E2, SLC44A2, CFAP61, SMTN, TCEA2, CACNG3, KMT2C, NUDT16L1, ENOPH1, MPDZ, MAP3K7, ZC3HC1, DOCK8, OGDH, MGLL, ZNF212, PCDH19, TECPR1, PRDM10, ENPP3,
LRRCC1, ARAP2, YKT6, AKNA, SERPINA9, TC2N, TXNL1, ADH6, CCNA2, STAT4, VANGL2, TUBA1C, ATP5ME, BRAF, TRDMT1, SERPINA7, CFLAR, NAXE, C16orf54, DCAF15, PRCP, LETM2, KRTAP5-7, LINC03124, SEL1L,
HPS5, ELSPBP1, GSTA4, OR2L13, CCDC185, SLC22A13, KIF4B, C19orf48P, TRAPPC9, FBXO15, FBXL20, REM2, SLC2A5, HMGA2, COMMD10, ORC5, XAB2, NOS1, UGT8, RAMP2, GATA2, CDC14B, ZAP70, WDR6, LTBP2,
HSF2, CDKN2A, AQP8, EID2B, CDADC1, ACSS1, ZNF189, CENPQ, IZUMO1, ZNF232, ITGB4, F11, TYK2, FKBP3, OSER1, USP5, PAK1, ALG1, SPIN2B, ABLIM1, MBOAT2, FAM171B, ZFY, BANF2, MAPK1,
CRHBP, IGF1, ADO, NDFIP2, SFXN1, C22orf31, MECP2, SPATS1, GGT1, ANK1, RNF44, HTR5A, XPOT, PTPRU, IRX4, SP5, TMEM144, SIDT2, SLC9A8, RPL37, SSX4, PALS1, PLSCR5, RABGAP1L, SLC71A2,
C8orf74, PITPNA, DCP1A, FANCM, NDUFC1, FOXO4, HLA-G, ARSL, WDR83OS, STX12, ARHGDIA, CFAP74, ATF3, SPDYE1, PLEKHH3, ASB2, FAM3C, DOHH, HMGXB4, OXR1, UGT1A1, CRK, ITPR1, PPP4R3B, H2BC11,
FGFRL1, GPR68, DENND1B, RCAN1, CERT1, FAM53C, GPI, HGF, TSC22D3, NR1D2, H2AB3, C6orf136, AP1G1, ATP6AP1L, BMX, TMEM216, ARL10, WHR1, MAB21L1, CDC37, WDR5, RNF103, JUND, CHD1L, KNOP1,
DNAJC27, ENTHD1, NFKBIB, TXK, IL23A, SLC5A4, PLA2G4C, FKBP6, SNTN, NUP188, GADD45A, SERPINF1, CNGA3, ATP2B3, C2CD2, TOX2, PRR13, MSH4, SPINT4, CILP, C6orf132, MTURN, SULF2, PKN1, CH25H,
ZNF565, SCN3A, ZNF792, SPRR1A, PCDH15, MED18, KLRK1, NMRAL1, COQ10A, MUC7, CD300C, SPATA12, MVB12A, MARCHF10, ARG2, HAUS2, PDX1, C20orf144, KRT10, FAM241A, PIK3C2B, DMTN, TJP2, SCAMP5, FBXL9P,
GAS7, PTPDC1, SFRP1, RFX1, CDK2AP2, SMOC2, BAG6, SRRD, TP53INP1, ENKD1, SMARCA4, LRSAM1, D2HGDH, MAP2K3, SNAP91, ELOF1, HBD, TIMD4, KRT2, SPTBN4, GGNBP2, PALD1, CXorf51A, SPATA2, SLAMF6,
PAQR3, TMEM54, LRRC8D, NTRK2, TEX19, HYAL3, TDG, GPX4, TMEM259, MRPS18B, C8orf33, SYNGAP1, GOSR2, UBXN4, DESI1, ID1, PENK, STAT3, TLCD5, YBX3, SIPA1, ITPKC, SPECC1, DENND6A, DNPEP,
IGFBP6, CNGA1, PSMG3, PGF, LOC100329135, EVI5L, MRAP2, IL18RAP, CXorf49, LRRC4, GINS3, SNX21, PDE7A, ARHGEF37, VXN, DDAH2, TSC22D2, BIRC7, PIGG, EIF2B4, TMEM127, RUNX3, RPS9, FAM20C, FMOD,
PLCD3, UQCRH, SLC12A6, NDC80, SF3A1, ZNRF1, CRYGA, SLBP, POLR2A, STAG3L1, FOXRED1, ZIM2, SH3BP5, ERO1A, CEACAM19, SLC25A37, TBC1D13, QPCTL, NUP133, PGBDF, CDH17, RHEB, SPRED2, OASL, CD160,
GSAP, KCNS2, LDAH, ORAI1, H3C15, ARC, THRAP3, RTL8B, TBC1D2, MORF4L2, OLFM1, CCDC47, IFRD1, GPRC5A, ZC3H3, TMEM9B, TMEM255B, SH2D4A, PPP6R3, ZNF599, GRIN1, SPP2, MOAP1, KCNJ9, GPR18,
LEKR1, BPY2, GOLGB1, FMC1, PAIP1, PRR18, DNAH9, EEF1D, SYN1, NXF1, ZNF195, SPATC1L, AKAP19, LMAN1, UFSP2, GOLGA8B, ZC3HAV1L, PPBP, FLNA, RNASEH1, CCL14, IFNLR1, KRTAP5-1, MEP1B, PLA2G2F,
RANBP2, C16orf82, C2CD4C, INPP5D, ATP6V0B, SP110, ADAMTS6, IFI27L1, ZNF675, RAB35, HNRNPC, FAM131A, OXNAD1, LPP, COMT, JMY, TMEM174, METTL8, C12orf43, NWD1, TBL3, LTBP1, UBXN6, HNRNPL, USP22,
PTGFR, HSD17B2, ZNF837, NR2C1, ACSBG1, CD24, HERC1, REL, CST9L, ISCA1, PAK1IP1, CD59, GLG1, HIBCH, CHUK, CCL18, ZNF347, LMO3, GALNT11, TRIM47, SCEL, SH3KBP1, IFNL2, AURKA, WNT10A,
AURKC, TFCP2, CHEK1, APEX1, SPATA7, TRA2A, LOC100287428, SDF4, RGR, AFF4, UBE2D1, NTMT1, ZP4, CD302, TRIM17, KRT80, AP1G2, FLG2, ZBTB14, CD4, CCDC13, LYAR, GALNT9, FAM110A, CDNF,
ILRUN, LARP7, AGMO, KCNAB2, FBXL3, TBCC, NAGPA, TRPV1, MYBPC1, KIAA1217, AOC2, LAMP5, CAMK2B, ARIH2OS, TMA7, AVPR2, AMT, ATIC, RNF20, YTHDF3, PA2G4, CCN4, PSMD12, SNPH, FLII,
EGR1, PRSS8, CCDC90B, NMUR1, PGM1, TSLIG3A, CILP2, TRMT11, CDK11B, CYP4V2, ACKR4, MUC5B, CYP51A1, CLTCL1, SUV39H1, DLGAP4, SCFD1, OCA2, ESRRA, MBD4, CSH2, DEFB103B, BTBD19, CLTRN, SAGE1,
FOS, BDH2, LOC390940, ENDOV, NEURL1, POU2AF2, NPR1, SCP2, EIF2AK1, NUPR1, SMIM14, RASGRF1, C1QC, RS1, CYP4F8, MITF, ATP2B1, SLC20A2, ATAD3B, APOL2, FBXO24, SKA3, GABRA6, PRR5, ESPNL,
ACTRT1, RHOBTB2, CANT1, MTX3, ETNK2, CAPN11, AGBL5, GUCA2B, ZBTB25, ACSL6, ICAM3, SYTL2, DNAJA2, POLR2D, HLTF, SEMA4G, PIK3R5, FAM81A, ZNF77, CDH26, ZNF680, DCAF11, RECQL4, CFAP119, CEP15,
SFTPB, ANKMY2, PPM1D, HELZ2, ELOVL7, CARS2, ARAP1, ZDHHC4, CIMIP1, ALS2, TRAPPC5, ZSWIM7, TSPAN33, ITGB1BP1, FBXO48, METAP1D, STAG3L2, ZNF630, PIM2, TIPE1, TRIM10, FBXO40, TSPAN1, IBSP, ZNF473,
TNFSF15, RBM12, RCN2, GSTP1, ASB13, SNCA, CHRNA2, ZFAND5, KCNN4, TLCD1, FAM111A, OPRL1, AMELX, CLSTN2, ATRX, ZNF358, SMTNL1, EFCAB13, F12, ZNF430, MST1, PTAR1, KCNAB1, CSH1, PCDH8,
CCAR1, RPL18, RELB, FSHB, RAB2B, AP5S1, LSM5, GALT, CDKN2C, SMARCA1, GAPDHS, SSX4B, STAG3L4, SLC27A4, EMC7, ZNF845, NXPE3, TRIM58, RBMY1A1, TMEM59, BPNT2, ADAD2, GTF2B, HEBP1, VSTM4,
ZNF143, CCR3, CYP11A1, TEX35, ITSN1, PRMT3, SGIP1, MAGT1, LINC01587, MAP7, OXSR1, FOXK2, WDR64, SMCHD1, SEC14L1, PIK3CG, CHTOP, TMEM132A, CEP57, RAD17, GPSM3, CTCF, ZMIZ1, RFX3, MS4A4A,
NR4A1, C17orf107, PLAC8L1, GMFG, SLC25A41, STARD3NL, RHOV, TSPOAP1, ZNF778, OTUD5, ARSB, ATXN3L, LSM2, RASAL2, SPRYD4, AKAP13, MSI2, AIFM3, ATF1, KISS1, PI4KA, NPHS1, BPIFB2, MT1E, PPFIA1,
ESF1, TTC39C, DUS1L, AGTPBP1, HCFC1R1, LDLRAD4, TPR, TPSAB1, TRPV3, SS18L1, DNAH14, TUBGCP6, HORMAD1, TMEM169, IKBKE, SYNJ2BP-COX16, TNFRSF18, BSCL2, HIRA, ATP6V1G1, EHD4, SYNPO2, IQCF5, WASHC5, TINAGL1,
RAVER1, GAL3ST3, SNRPD2, TCEAL1, ATP6V1B2, RALGAPA2, ASXL3, SLC6A18, ZFAND6, SPANXA1, TBC1D25, ACAD9, C19orf47, MAPK10, IL36B, ETFB, RBMY1F, SIRPG, TCEAL9, OR2H1, PPCS, MTRF1, FAM187B, ZNF691, ULBP2,
EPHA5, NME9, VPS37B, HHIP, WDFY4, TSPAN4, DEFB4A, DDO, GALR2, SC5D, RNF180, MAPKAPK3, RAB28, MAGEA9, PAM16, POGZ, CT83, SP8, GABRG2, GRM1, PSMA4, KCNH4, FMO4, CPA3, CXADR,
TRIM16, LEMD1, EPB41, BTAF1, EPHA6, DHRS9, CLPB, ZNF185, AP1M2, SPINK13, HIVEP2, LYZ, LENG9, ABTB3, TRIML1, NKX6-1, C3orf22, DEF6, PBRM1, SINHCAF, CASS4, MED29, DKKL1, ALG12, MRGPRE,
ZNF275, DPH7, GGA3, GNB5, TXNL4A, CACNB2, GFM2, RAP1A, ANKRD28, CLDN17, KIR2DS4, CNPPD1, RNPS1, FAM9B, DMBT1, HRH1, WDR45, NOL12, TBC1D3B, H2AB1, MMP11, MSL2, ZNF160, EDNRA, SCUBE1,
PTRH1, ZSCAN10, NGFR, EIF3B, MAPK8IP2, CST1, ANKRD50, SKAP2, PRAMEF14, SEPTIN7, ZNF571, TRAPPC4, PIGR, ITPR3, RPS6KB2, ZMIZ2, TNRC6B, NSUN5, DOCK1, DAPK2, APCDD1L, RARS2, MAPK8IP3, MCAM, ZBTB17,
XCL2, RELT, ISG15, SPANXN3, KCNV2, KRTAP10-4, PHGDH, EEF1B2, G6PD, CCL23, KICS2, EIF5, KRT39, EMC10, RBBP8NL, RUFY3, CALN1, MAOA, CAPRIN2, ANKRD44, ZNF674, ZMYND15, LCN10, TNFRSF10C, G3BP2,
CHURC1-FNTB, HTRA2, WBP11, ECHS1, NSD3, TMEM205, AZU1, FBXO34, ARHGEF7, COQ8B, NEUROD2, PUSL1, ZFP64, DNAH1, SCGB1D2, RIC1, ITGAE, VWCE, PPP1R13L, TJP1, CCL20, RABL2B, UGT1A4, NFASC, GAD2,
EIF3D, SMYD3, CCDC77, CLEC12A, RPL39, RBBP6, THOC1, BAAT, UPK3B, USP36, ZNHIT6, NRG1, NBR1, NKIRAS2, KRTAP10-11, PRDM11, ZNF217, EIF3H, CDK13, TSPAN31, GPR55, SAA2, SLC43A1, EVC2, TBC1D14,
CD8A, SPDYE3, ARRDC2, TECR, NFE2, NDUFA13, CCDC154, NANS, ELMO1, SCN4A, TMEM38A, H2AZ2, UBE2H, SLC4A4, CLEC10A, COLGALT1, DTX2, CLK1, KRT86, TNFRSF13C, KIR2DL4, IYD, PLEKHA4, WDR81, SPPL2C,
C5orf34, EIF3C, SSTR4, CCDC22, RERGL, FAM76B, HAS1, SLC2A10, AGAP5, LYSMD2, SOHLH2, SAXO6, CENPC, PTPN6, TRIM46, TTF1, ANGPTL4, KRTAP9-8, RNF139, PDE4D, STRC, PKIB, GPR39, IFT20, EIF2S3,
SIK3, ACSM2B, TEX264, RSAD2, CCL11, IDH3B, VPS50, GPCPD1, EIF2D, UBR4, GLT6D1, PHF12, RPLP2, HOXA7, ZNF10, NIT1, MAPK8, CDK7, EGLN2, TBC1D17, KIAA0408, RAD9A, NNMT, WFDC1, NDUFS5,
ASB9, PACSIN1, CSF2RA, NTNG1, ZNF468, CAPN9, DNM1L, UBE2V1, AKAP6, RANBP1, DSTYK, EEF1AKMT3, ACBD5, CHURC1, GPRC6A, ZNF461, USP2, GSDMB, ATP6V1F, SCAND1, SAFB2, TIRAP, VRK3, E2F5, MBD3L1,
RNASE13, LGALS9C, ANAPC11, ANKHD1-EIF4EBP3, GADD45GIP1, LILRA5, CEP43, LRIF1, MOXD1, AIRIM, FYB1, PHF10, B3GALNT2, MGME1, PTGES, KNL1, RFNG, BCL7C, P2RY11, SRSF1, TNFSF14, JOSD1, FBXO31, DGKD, FEM1A,
N4BP2L1, FKBP2, ZNF543, GPR3, UNC5B, KIAA0930, DGCR2, SPATA22, SGTA, SIGLEC6, ANKRD33B, SPANXN4, IRAK1, SLC6A14, RPS10, PRKAR1A, TIPARP, LOC100287482, ATE1, ECM2, TAC1, RBM3, FN3K, MCM7, TCEAL4,
ST3GAL5, CISD1, TEX29, SERINC5, CHRNB1, F11R, FOXE3, LYZL6, SLC22A6, GSTZ1, CST9, NIF3L1, GABARAPL1, TET2, EPPK1, CNN1, TFRC, PIRT, KRT75, ASCC3, STAG3L3, PRF1, GP5, CWC25, MED26,
TAOK1, PRMT9, ZNF213, ANKRD37, CBX4, ADGRG7, MSL3, VASP, RLF, ZNF438, ZNRD2, ATP6V1C2, NR4A2, GRN, ERGIC1, RAB39A, SLC67A1-AS, NAV2, EXOC3-AS1, TARP, SLC16A1, RAP1GAP, IL36RN, MUS81, SLC60A2,
DCAF12L2, GRM8, TMEM134, SLC6A12, XIRP2, METTL25, ARMCX5, STH, SLC45A2, FSD2, RHOF, SLC26A4, THAP3, LINC03040, ALDOA, JOSD2, FRAS1, KCNK3, ZSCAN20, BDP1, POLR1H, SRRT, ESR1, FBXW4, PTS,
MEPCE, RAB17, LDLRAD3, SOX12, NEUROD4, BRS3, GPR20, PLAAT5, MYO1B, SLITRK6, TMBIM4, MMP10, ST6GAL1, PDCD1LG2, ERMAP, GOLGA5, TBX21, DZANK1, SGF29, CEP70, CALHM1, NUP98, ATP6V1C1, LYPD6B, MSLN,
NAT10, PPM1B, MCF2L, MYO1F, SPATA31F1, PHEX, SLC22A12, KIF6, DNAJB5, PMAIP1, RAMP3, PIGU, UBB, CASP9, SPTB, CD2AP, UFC1, PIDD1, NSG2, DPF1, ABCC12, CNOT8, INPP5K, ZNF85, PIGP,
TAPBP, ZNF610, CHMP1B, TAS2R38, UPK1B, H2BC8, XRCC6, BEND7, NAA16, SLC16A3, CNDP1, SPATA46, DEFB119, ATP5F1D, ALDH3B1, NFKBIZ, TMA16, PRR3, COL26A1, RNF170, NSMCE4A, GEMIN4, SLC7A6, FABP3, LRFN2,
HNRNPUL2, PRPF4, KLRF1, UQCRQ, SLC4A2, KCNB2, PIGA, EIF5AL1, ANK2, C15orf61, C14orf180, COA7, HECA, NOL11, MT1A, CNN2, FABP5, RUNX1, ZNF304, SCN5A, CDH19, CBR1, PPP1R10, SLC25A17, RPS6KC1,
NOTO, SEPHS2, IFNA13, C16orf78, KCNK7, C1QTNF2, TCHHL1, PCDHGA11, YTHDC1, TRPM1, GUCY2C, ST8SIA2, P2RY6, UROC1, C2CD4A, NECAP1, NCR3LG1, MON1B, CPNE1, RNF152, CPNE6, CBFA2T3, C17orf67, CLDN6, TOGARAM1,
DRC2, STIL, NTHL1, AVPI1, RAD23A, SLC25A19, GH2, SYCP3, PIAS4, FSCN1, TNNT1, SPAG4, TMEM68, BRCA2, FOLR3, KLK10, FHIT, CMKLR2, HNRNPH2, SLC19A2, ILF3, C1QL2, TEAD1, METTL27, FGR,
RIF1, NCCRP1, SON, FCN3, NAT2, ZNF76, ADGRE5, N4BP1, ZCCHC4, OTOF, DTHD1, ALPG, SLC22A10, GLYR1, AIMP2, C5orf47, STIMATE-MUSTN1, AKT2, RBP5, PIERCE2, SLC7A14, TOP6BL, SEZ6L2, NDUFS4, PDRG1,
RHAG, GNA15, COXFA4L3, TGIF2LY, SKIL, RABL3, RNASE11, PRR9, GFRA3, CCDC183, ERMP1, MFSD6L, ADCK5, ACOX3, SLC25A14, SIRT6, PADI1, SUN3, GORASP2, IGFN1, ARCN1, FAM170A, UBE2E2, ZNF354A, DDX28,
STX4, SPNS2, CYP17A1, ASPHD1, STMN4, KCNQ1, MED14, SPATA31A5, PODNL1, RFX4, FAM184A, CSF2, SLAMF7, KCNE2, TOLLIP, AMY2A, KCNK16, PRR30, C2, IL17C, ATP9B, STIMATE, ENTREP1, UHRF1, DEDD2,
RO60, SLC66A1LP, SLC38A7, PWP1, MYL3, RELA, COQ3, H1-5, AGAP4, ZNF429, KYAT3, PHLPP1, ZNF620, MAGEC3, C4orf17, TTC3, SEC16B, NSUN7, TXNDC8, VBP1, CASKIN1, EXOC6B, PSMB11, ANKHD1, TMEM170A,
ARHGAP22, FHL1, TTC27, GNAS, SUGP2, NBEAL1, SPTA1, PKP4, CFAP97, KRTAP10-9, CGA, CYP7B1, APOLD1, PITX2, CC2D2A, RINT1, PIP5K1C, PLA2G2D, ATP5F1B, GINM1, COA6, SYVN1, ZNF574, POLDIP3, HCFC1,
SPANXC, MKS1, POLD2, SF1, PCDHA6, NCBP1, HAUS6, SPCS2, ETF1, CDIP1, LOC645277, UBAP2L, DUSP22, VNN1, PXYLP1, OPN1LW, TTC9C, SNX22, MBNL1, TEAD4, GDF9, ZNF705A, EPHB3, SAR1A, KCNN3,
PLD6, KLHL31, YJU2, AMZ2, PCBP4, GTF2F1, ZCCHC24, RAPGEF6, SLC22A17, ACHE, CRMP1, ZNF317, ADSS1, CDH23, ZNF273, POMT2, STK38L, ST18, CASP10, PTPRN, SUSD3, ESPN, TRMU, GPRIN3, BCR,
GPBP1, IL6, TMEM237, THAP5, CLCN5, IL32, MVK, BRSK1, CXCL8, WIPF1, LRRC74A, UBE2S, YWHAQ, PEX11B, VEPH1, LONRF1, CCN1, EBF4, ANKRD17, MFSD1, SLC30A5, TCF12, SYNJ1, LIG1, RDH14,
SFTPC, SPON2, ACTL6B, LORICRIN, PTP4A1, MYH10, AOC1, CC2D2B, MIMS1, PLPP6, TTI2, NOC4L, CGREF1, SLCO1B3, LIMK2, RBM42, MPV17L2, MRPL52, DIDO1, SPATA3, TGM1, MAGEA6, EVPL, PLEC, TIMM29,
HOXC10, ANKRD9, CPSF3, B3GALT1, ZNF133, EIF3CL, SFTPA2, PARK7, CDK5R2, KANK2, CCDC124, EEF1A1, EMCN, RPL9, SPIRE1, MTERF4, COG7, AHNAK2, SPATA4, PLEKHG2, GTF3C1, USP9X, FARSA, METTL21C, PDZD7,
IL15, SPATA32, CALCB, CEACAM7, CHST8, INMT, MUC20, RPAP3, PCK2, CRB1, SMOX, KCNJ16, COG2, RNF166, ABRACL, ANKEF1, PAK3, TTBK1, ABAT, OTC, FAM169BP, NT5C3A, CCDC74B, CINP, WNT10B,
INSC, RABEP1, C11orf21, SPIRE2, MAP2K1, ETV2, ZNF460, GRAMD1C, DPEP1, SEC61A1, TRAF5, SELENOS, RALGDS, POTEE, ZNF383, ZPR1, THBS3, UBE2T, FOXO3, ISX, SLC41A3, TAMM41, H3C14, DDX10, ZNF75A,
CENPI, IDH3G, UBE2J1, AHSA2P, RAB5IF, PPCDC, GPAA1, BRCA1, JUNB, CDC34, PLAC1, LRRTM3, NFATC4, CIMIP4, GSK3B, COA4, PPP1R15A, KIR3DS1, SSH1, VIP, TTLL6, EAF1, TBC1D3C, MAG, RPL12,
LGALS9B, EARS2, CAAP1, TBL2, VAV1, KRTAP4-11, CLEC4A, DUSP8, TMC6, MRGPRX2, KCTD7, CALCA, STX7, CSHL1, MAGEB18, AP3D1, HNRNPDL, IWS1, UTS2, PLCE1, TYR, ZC3H11D, THSD7A, HES4, GRM2,
RPS14, CTSK, CTR9, CHAT, SPOCK1, C22orf42, LRRC69, CCDC32, AWAT2, TRPM2, ATAD2B, DCDC2, TTC1, KMT2E, JPH2, L3MBTL1, HEY2, C5orf46, IER3, STATH, SLC25A25, AEBP1, CCDC43, TPST2, COPS3,
CD7, RPL21, DMBX1, SPDYE6, RBMY1D, PTPRO, GCNT7, GMPPA, GSTM3, FABP1, EPRS1, SENP2, SPMIP6, TGIF2LX, LILRA4, ABHD14A, CYTH4, ACAA2, UBXN2B, HGSNAT, KCNK2, GH1, ENHO, GARRE1, CFHR4,
PRR23C, BCS1L, ATP4A, PLET1, BPIFA2, ZZEF1, UNC93A, NSMF, AP3M1, KMT5B, CROCC, GADD45B, ZNF410, GP6, CHRM1, VGF, IFTAP, FOXR2, LCN1, PCBD1, FLACC1, UBA7, CYFIP1, PLEK, ICE2,
TNS2, KRT17, TMEM198, DGAT2, ATP5MC1, MTTP, ELANE, DNAJA4, FAM76A, FFAR3, CCDC78, MARK2, SLC10A3, NSMCE1, SELENBP1, EXO1, BLTP2, CFAP100, ZNF547, LY9, NLRP4, LGALS16, KCNC2, ZNF280C, LRTM2,
GGA1, NR4A3, TKTL1, XG, CSAG1, SPAG5, ECHDC2, UBFD1, TMEM102, ZNF384, ARHGEF38, NDST3, SPCS1, LOXL3, CASTOR3P, CENPS-CORT, HAX1, MAP3K7CL, KIN, PI15, OR52K1, BFSP2

Gene set: CREB1 (human)
